GO term: RNA polymerase V complex
Species: Arabidopsis thaliana
Database: Gene Ontology annotations
Description: RNA polymerase V is a multisubunit RNA polymerase complex found in the nucleus of plants and involved in accumulation of siRNAs and in DNA methylation-dependent silencing of endogenous repeated sequences. Pol V is composed of subunits that are paralogous or identical to the 12 subunits of Pol II. Two large subunits comprise the most conserved portion including the catalytic site and share similarity with other eukaryotic and bacterial multisubunit RNA polymerases. The second largest subunit is also found in RNA polymerase IVa, while the largest subunit is found only in the IVa complex and contains an extended C-terminal domain (CTD) that includes multiple repeats of a 16 amino-acid consensus sequence as well as other sequences. The remainder of the complex is composed of smaller subunits.
Identifier: GO:0000419
Synonyms: DNA-directed RNA polymerase IVb complex; DNA-directed RNA polymerase V complex
Parent terms: is a DNA-directed RNA polymerase complex; is a nuclear protein-containing complex
Aspect: cellular component
Evidence codes: IBA biological aspect of ancestor; IDA direct assay; IEA electronic annotation; IMP mutant phenotype; IPI physical interaction; ISS sequence or structural similarity

Genes annotated directly (21):
- NRPD2A (nuclear RNA polymerase D2A): part of, IDA PMID:16140984; IDA PMID:19110459
- NRPB9A (RNA polymerases M/15 Kd subunit): part of, IDA PMID:19110459; IEA
- NRPD1B (nuclear RNA polymerase D1B): part of, IDA PMID:16140984; IDA PMID:19110459
- DMS3 (defective in meristem silencing 3): part of, IMP PMID:19377477; IMP PMID:22864289
- NRPE3B (DNA-directed RNA polymerase family protein): part of, IDA PMID:19110459; IEA
- NRPD2B (nuclear RNA polymerase D2B): part of, ISS
- NRPB9B (RNA polymerases M/15 Kd subunit): part of, IDA PMID:19110459; IEA
- NRPB8B (RNA polymerase Rpb8): part of, IDA PMID:19110459; IEA
- DRD1 (SNF2 domain-containing protein / helicase domain-containing protein): part of, IMP PMID:19013275; IMP PMID:22864289; IBA
- NRPB8A (RNA polymerase Rpb8): part of, IDA PMID:19110459; IEA
- RDM1 (RNA-DIRECTED DNA METHYLATION 1): part of, IMP PMID:22864289; IBA
- NRPB10 (RNA polymerases N / 8 kDa subunit): part of, IDA PMID:19110459
- NRPB11 (DNA-directed RNA polymerase, RBP11-like protein): part of, IDA PMID:19110459
- RPB5D (RNA polymerase II fifth largest subunit, D): part of, IDA PMID:19110459
- NRPE7 (RNA polymerase Rpb7-like, N-terminal domain-containing protein): part of, IDA PMID:19110459
- NRPB6A (RNA polymerase Rpb6): part of, IDA PMID:19110459; IEA
- NRPB3 (DNA-directed RNA polymerase family protein): part of, IDA PMID:19110459; IEA
- NRPB6B (RNA polymerase Rpb6): part of, IDA PMID:19110459; IEA
- RPB5E (RNA polymerase II fifth largest subunit, E): part of, IDA PMID:19141635
- NRPE5 (Eukaryotic rpb5 RNA polymerase subunit family protein): part of, IDA PMID:19110459
- NRPD4 (RNA polymerase II, Rpb4, core protein): part of, IDA PMID:19110459; IPI with NRPD1B PMID:19204117

Genes annotated directly: part of, IBA (4):
- AT3G31900 (ATP-dependent helicase family protein)
- AT3G32280 (ATP-dependent helicase family protein)
- AT3G32330 (DNA repair protein-like protein)
- CHR34 (chromatin remodeling 34)
